Organism: Homo sapiens
Source: ChEA3 tissue library, colon
Content: genes co-expressed with the factor in samples of this tissue

Co-expressed genes (300):
IFITM5, TSPYL2, PPP1R2C, IQCN, RP11-326C3.4, STX16, SLC71A1, ZC3H12D, CLK1, ICOS, ADRA2B, PELI1, GPRASP1, ZNF420, KLF11, ASTL, DORIP1, HSPH1, TNFAIP3, YPEL5, FOSB, PIK3R1, MAPK8IP3, MYOC, RGCC,
LUC7L, CENPUP2, RELB, GNAS, IKBKB, TTC13, DNAJA4, SATB1, TMX2-CTNND1, ISCU, DIRAS3, SDR39U1, PPP2R1B, SRSF5, ZMAT1, IDUA, KDM2A, PRDM2, PER1, NALF1, RBM5, JMJD7-PLA2G4B, PPP6C, CENATAC, PI4KB,
TFF3, HDAC5, KRT8P50, KRT18P9, SIK3, PABPN1, UBA3, HSPA1A, JUND, ZNF43, TZMP1, ERMN, GGA2, IVNS1ABP, RP11-2G17.1, ZNF84, AMY2B, CACNA1I, GOLGA8A, KDM6B, TRAF5, MYLIP, CRLS1, CYLD, CYB5R1,
INTS6L, DELE1, YWHAZP4, ZNF266, GINM1, RP11-25H11.1, KRT84, TOR1A, AP000347.2, GOLGA8N, CSAD, AHSA2P, AC108479.2, RORA, NTRK1, FAAH, ATP8B4, TRBV9, RP11-16L9.1, CDIP1, SESN1, LDLRAD4, POGZ, ANKZF1, PNLIPRP2,
RGPD2, ARPC2, MTCO1P15, ZNF331, RPS15AP6, PIP5KL1, ACTR1B, GABBR1, RCOR3, DCAF8, TMEM126A, UBTFL11, EIF1, RP11-220D10.1, HMGN5, CTSO, KRT18P34, FOXO1, EPM2AIP1, RWDD3, IRAK4, MAP10, KSR1, BSG, IGHMBP2,
COX7A2, GJA1P1, PEX11G, CCL7, NCBP2AS2, RASA2, SLC9A8, CLYBL, HINT2, IKZF4, AGK, SNAPC5, PHC1, IL31RA, ZSWIM4, GPR108, WWP1P1, POGLUT1, CAMKK1, IGFALS, ADPGK, NXF1, ABCC6P1, MORC2, BIVM,
KLHL3, RP5-862P8.3, EFNA4, SCGB2A1, CDH26, CYP2R1, C8orf88, ANKRD39, PCYOX1L, CEACAMP3, UQCR10, SGSH, ARGLU1, NPIPB5, AC096664.1, CTSA, KRT8P43, NUDT8, JMY, TTLL3, FFAR1, UNK, DNAJB6, GPCPD1, LRRTM1,
RP11-92K2.2, BPGM, NDUFB4P1, SPTSSA, CEP68, TSPOAP1, CHADL, ZNF836, CIB1, VPS33B, RELCH, PAN2, HIPK1, HPS4, GNA13, EGLN1P1, YBX1P1, CSRNP1, XXBAC-BPG248L24.12, CH507-42P11.8, NDUFAF7, SPATA20, THAP7, BLCAP, LRRC47,
GAPDHP40, ARV1, NOG, CLVS1, NPIPA1, MAIP1, RPS2P32, ANXA2P1, SLC26A6, MAPRE2, SMUG1, GOLGA8B, ZC3H7A, KLF6, RIMKLB, PDE4C, POLE4, IKBKG, ZNF300, MED10, RP11-231C14.4, MTCO2P12, ANXA2P2, IRF8, RPL15P18,
NRXN1, FAM193B, OCIAD2, TMEM35B, INTS15, CTC-484M2.1, SLITRK3, WHAMM, PPWD1, PGGHG, SMIM22, NPIPA7, PHF1, TMEM234, LNX1, KRT8P37, RNF38, AIG1, ZP1, DEDD, CTB-134H23.3, KRT8P34, ZNF132, SCAF4, SUSD1,
CARF, RNF121, TPT1P2, ATP5PO, SPDEF, NPIPB4, DYNLT3, C11orf52, GATA3, AC024560.3, TPM3P1, DMRTA1, RIC3, ANKRD65, ESPNP, RP11-694O4.1, NPIPB11, LPAR5, ZFP69, ZEB2P1, CNGA1, RPL36AL, RNF181, RP11-592N21.1, ZFP36L2,
RNF19A, CCDC107, RP5-878I13.1, HAGH, AP1G2, TMED9, ZBTB49, RPS26P11, PLEKHG2, ACSF2, BCKDHA, LRIG3, PER2, GAPDHP2, ZBTB10, STK40, ILKAP, NPIPB3, TXNDC9, GADD45G, IDS, DHRS7B, COX8A, ECRG4, TAMALIN

Transcription factor: ZNF10 (zinc finger protein 10)
